Organism: Homo sapiens
Source: Harmonizome dataset GeneSigDB Published Gene Signatures
Set type: PubMedID
Association: gene-PubMedID associations by PubMedID of publication reporting gene signature
Measurement: association by data aggregation

Genes (494):
A2M, AAK1, ABCA5, ABCA6, ABCA8, ABCA9, ABCC9, ABLIM1, ABRA, ABTB2, ACACB, ACADL, ACE2, ACO2, ACOT11, ACOT2, ACOX2, ACSL1, ACTA2, ACTN2, ADAM11, ADCY5, ADCY6, ADH1A, ADPRHL1,
ADRB2, ADSS1, AFF3, AGL, AGO4, AGT, AK1, AKAP13, AKAP6, ALPK3, AMY2B, ANK2, ANKRD1, ANTXR2, ANXA7, AOPEP, APOBEC2, ARHGAP24, ARHGAP26, ART3, ASB10, ASB2, ASB4, ASB8, ASPH,
ATOH8, ATP2A2, ATP2B1, ATP2B4, ATP5MC1, ATXN1, BAG3, BMPR2, C10orf71, C1orf105, C6, C7, CACNA1C, CACNB1, CACNB2, CADPS, CALCOCO1, CALD1, CAMK2A, CAMK2B, CAMK2D, CAP2, CAPN3, CASQ1, CASQ2,
CAST, CASZ1, CAV2, CAV3, CAVIN2, CCDC68, CCDC69, CCL4L1, CD36, CDADC1, CDH2, CERT1, CHRM2, CISH, CKM, CKMT2, CLIC5, CMYA5, COL21A1, COL4A3, COMMD3, COQ6, CORIN, CORO6, COX6A2,
CPEB2, CPEB3, CPEB4, CPNE5, CPT1B, CRIP1, CRIP2, CRY2, CRYAB, CSRP3, CTF1, CXCL12, CYB5R1, CYCS, CYP2E1, CYP2J2, CYP39A1, DDX17, DECR1, DEPP1, DES, DGLUCY, DHRS9, DIRAS3, DKK3,
DLC1, DMD, DMPK, DNAJA4, DPF3, DPY19L2, DSTN, DTNA, DUSP13B, DUSP26, DUSP3, DYSF, EEF1A2, EIF1AY, ENO3, ENPEP, ENPP4, EPM2A, EPM2AIP1, ESRRB, ESRRG, ETFDH, FABP3, FAM78A, FAM81A,
FBLN2, FBXL17, FBXO3, FBXO32, FBXO9, FCER1A, FECH, FGF18, FGF9, FHL2, FHOD3, FLNC, FOLR2, FRMD3, FRMD5, FRY, FSD2, FXYD1, FYCO1, FZD1, GARIN3, GAS6, GATA4, GEM, GFOD1,
GMPR, GOT1, GP1BB, GPD1L, GPR146, GPR158, GPR22, GPT, GPX3, GUCA1C, H2AC7, H2BC21, HACD1, HAGH, HBEGF, HRC, HSDL2, HSPA1A, HSPA6, HSPB1, HSPB2, HSPB3, HSPB7, HSPB8, HTR4,
ICA1, IDH2, IDH3A, INPP5A, IRX3, IRX4, IRX5, ISOC1, ITGB1BP2, ITIH5, JAK2, JAML, JOSD2, JPH2, KBTBD3, KCNH2, KCNJ5, KCNJ8, KCNMB1, KGD4, KLHL3, KLHL41, LAMA2, LAMB2, LBR,
LCE1D, LDB3, LDLRAD4, LGALS3, LIMS2, LIN9, LINC00574, LINC02905, LMO7, LRRC10, LRRC2, LRRC39, LRRC8C, LRRFIP2, LSMEM2, LURAP1, LYL1, LYZ, MACROH2A1, MAP4, MASP1, MB, MBNL1, MDH1, MEF2A,
MEF2C, MEF2D, MFN2, MGLL, MGST2, MGST3, MICAL2, MIR99AHG, MITF, MLF1, MLYCD, MOAP1, MPC1, MRAS, MRRF, MSRA, MSRB3, MTARC2, MTFR1L, MTUS1, MXRA7, MYBPC3, MYBPHL, MYH11, MYH6,
MYH7, MYH7B, MYL2, MYL3, MYL4, MYL7, MYL9, MYO18A, MYO18B, MYOCD, MYOM1, MYOM2, MYOM3, NDRG2, NDRG4, NDUFA6, NDUFS1, NEBL, NEXN, NFIA, NFIB, NFIC, NIPSNAP2, NIPSNAP3B, NKG7,
NKX2-5, NMNAT1, NNT, NPPA, NR1D2, NR3C1, NRIP2, OBSCN, OGN, OSBP2, OSR1, OXCT1, PAG1, PALLD, PAM, PAX9, PCBD1, PCGF5, PDE4D, PDGFD, PDK2, PDK4, PDLIM3, PDLIM5, PEA15,
PFKFB2, PFKM, PGAM2, PGM5, PHF20L1, PIP5K1B, PKIG, PKP2, PLA2G4C, PLA2G5, PLCL1, PLCL2, PLEKHA7, PLN, PLPP7, PNKD, POPDC1, POPDC2, POPDC3, PPARGC1A, PPFIA4, PPM1K, PPP1R12B, PPP1R13B, PPP1R14C,
PPP1R15A, PPP1R3A, PPP1R3C, PRDM8, PRG4, PRKAA2, PRKAG2, PRKY, PRNP, PROS1, PROX1, PSD3, PTGER3, PTP4A3, PTPN21, PTPRE, PWWP3B, PYGB, QKI, RAB21, RAB9B, RAPGEF4, RARB, RASGRP3, RASSF4,
RBM24, RCSD1, REEP1, RGN, RGS18, RGS5, RHOQ, RIN2, RNF103, RNF150, RNF6, RRAD, RRAGD, RXRG, RYR2, SCAND2P, SCHIP1, SCN2B, SFXN4, SGCA, SH3BGR, SH3RF2, SHC4, SIDT1, SIPA1L2,
SLC20A2, SLC25A12, SLC25A30, SLC25A4, SLC26A9, SLC2A11, SLC30A3, SLC4A3, SLC4A4, SLC5A1, SLC6A9, SLC8A1, SLCO3A1, SLMAP, SMARCD3, SMPX, SMYD1, SMYD2, SNTA1, SORBS1, SORBS2, SPTA1, SPTB, SPTBN1, SPTBN5,
SPX, SSPN, ST3GAL1, STK38L, STX11, SVIL, SYNPO2, SYNPO2L, SYPL2, SYTL3, TACC2, TANC1, TBX20, TBX5, TCAP, TCEA3, TCP11L2, TCTA, TDRD6, TDRD9, TECTA, TESC, TFEB, TGM2, TLCD4,
TLL2, TM6SF1, TMEM117, TMEM127, TMEM25, TMEM71, TMOD1, TNIK, TNNC1, TNNI3, TNNI3K, TNNT2, TP53INP2, TPM1, TPM2, TPO, TRAK2, TRIM29, TRIM54, TRIM55, TRIM63, TSC22D3, TSPAN32, TSPAN7, TTN,
TXLNB, UACA, UNC45B, UPB1, USH2A, USP15, USP16, USP2, VAPB, VIPR2, WDR31, YAF2, YPEL2, ZCWPW1, ZFP3, ZNF540, ZNF626, ZNF69, ZNF76

Set: 19658189-TableS5
Study: PMID:19658189
Link: http://genesigdb.org/genesigdb/signaturedetail.jsp?signatureId=19658189-TableS5
